# positive T cell selection

Organism: Rattus norvegicus
Source: Gene Ontology annotations
Aspect: biological process
Evidence codes: IEA electronic annotation; ISO sequence orthology

The process of sparing immature T cells which react with self-MHC protein complexes with low affinity levels from apoptotic death.

Genes annotated directly (3):
- Bcl11b (BCL11 transcription factor B): acts upstream of or within, ISO
- Braf (B-Raf proto-oncogene, serine/threonine kinase): acts upstream of or within, ISO
- Themis (thymocyte selection associated): involved in, IEA; ISO

Further genes annotated to more specific terms (30):
- Batf (basic leucine zipper ATF-like transcription factor)
- Bcl2 (BCL2, apoptosis regulator)
- Cd1d1 (CD1d1 molecule)
- Cd3d (CD3 delta subunit of T-cell receptor complex)
- Cd3e (CD3 epsilon subunit of T-cell receptor complex)
- Cd3g (CD3 gamma subunit of T-cell receptor complex)
- Cd74 (CD74 molecule)
- Ctsl (cathepsin L)
- Cyld (CYLD lysine 63 deubiquitinase)
- Dock2 (dedicator of cytokinesis 2)
- Il4 (interleukin 4)
- Il6 (interleukin 6)
- Il6r (interleukin 6 receptor)
- Irf4 (interferon regulatory factor 4)
- Ly9 (lymphocyte antigen 9)
- Mtor (mechanistic target of rapamycin kinase)
- Nfatc3 (nuclear factor of activated T-cells 3)
- Otud5 (OTU deubiquitinase 5)
- Ptprc (protein tyrosine phosphatase, receptor type, C)
- RT1-DMa (RT1 class II, locus DMa)
- Shh (sonic hedgehog signaling molecule)
- Slamf6 (SLAM family member 6)
- Spn (sialophorin)
- Srf (serum response factor)
- Stat3 (signal transducer and activator of transcription 3)
- Stat6 (signal transducer and activator of transcription 6)
- Stk11 (serine/threonine kinase 11)
- Tbx21 (T-box transcription factor 21)
- Tox (thymocyte selection-associated high mobility group box)
- Zap70 (zeta chain of T cell receptor associated protein kinase 70)

Identifier: GO:0043368
Synonyms: positive T lymphocyte selection; positive T-cell selection; positive T-lymphocyte selection
Parent terms: is a T cell selection
Child terms with annotated genes: CD4-positive or CD8-positive, alpha-beta T cell lineage commitment (19); positive thymic T cell selection (13)
